Organism: Homo sapiens
Source: Human Reference Atlas ASCT+B tables
Organ: bone marrow

Gene markers (2):
- MAG (myelin associated glycoprotein)
- MOG (myelin oligodendrocyte glycoprotein)

Cell type: Schwann cell, bone marrow
Located in: Bone marrow
